Organism: Homo sapiens
Source: Harmonizome dataset CCLE Cell Line Gene Mutation Profiles
Set type: cell line
Association: gene-cell line associations by mutation of gene in cell line
Measurement: gene mutation by hybrid capture sequencing

Genes (78):
ADAM17, ADAM28, AKAP12, AKAP9, ALPK1, ALPK2, BRD2, BTG1, CACNB2, CAMK2A, CARS1, CDH2, CDK11B, CHD1, CLTCL1, COQ8A, CREBBP, CTNNA2, CXCL12, EIF2AK4, EP300, EPHA5, FANCI, FGFR3, FLI1,
FNBP1, FOXE1, GRIA3, GUCY2C, HIF1A, IL1RAP, ILK, ITPR2, KLK7, LRRK1, MAML3, MAP3K1, MAP3K14, MAP3K6, MAPK14, MCM3AP-AS1, MECOM, MLH1, MLLT6, MSH3, MYH1, MYLK, NCAM1, NCOA3, NEK3,
NF1, NPM1, NPR1, NR1H2, OLFM4, PAX3, PDE4DIP, PGR, PIK3C2G, PKN2, PMS1, PRKD3, PRKDC, PTPN11, RECQL4, RPS6KL1, RUNX1, SOS1, STAT1, STK31, TET2, TMEM123, TRIM37, TRPS1, TTBK1,
TTN, UBE3B, VEGFC

Gene list: OCIAML5
Human acute myeloid leukemia cell line; established from the peripheral blood of a 77-year-old man with acute myeloid leukemia. (BRENDA Tissue and Enzyme Source Ontology, BTO_0004621)
